SB 206553
Homo sapiens, DSigDB

Evidence: PubChem bioassay activity

Targets (13):
- MAPT (microtubule associated protein tau)
- HTR2A (5-hydroxytryptamine receptor 2A)
- NPC1 (NPC intracellular cholesterol transporter 1): Potency 3.6626 uM
- CYP1A2 (cytochrome P450 family 1 subfamily A member 2)
- THPO (thrombopoietin): Potency 1.0 uM
- RAB9A (RAB9A, member RAS oncogene family): Potency 3.1623 uM
- TP53 (tumor protein p53): Potency 10.0 uM
- HTR2B (5-hydroxytryptamine receptor 2B)
- CYP3A4 (cytochrome P450 family 3 subfamily A member 4): Potency 7.9433 uM; Potency 12.5893 uM
- EHMT2 (euchromatic histone lysine methyltransferase 2): Potency 9.4662 uM
- PKM (pyruvate kinase M1/2): Potency 6.3096 uM
- HTR2C (5-hydroxytryptamine receptor 2C)
- CBX1 (chromobox 1): Potency 39.8107 uM
